Organism: Homo sapiens
Source: miEAA, GO Annotations indirect mature

microRNAs (6):
hsa-miR-670-3p hsa-miR-335-5p hsa-miR-6891-3p hsa-miR-141-5p hsa-miR-452-3p hsa-miR-6072

microRNA set: radial spoke (GO:0001534)
